# zinc chaperone activity

Organism: Candida albicans SC5314
Source: Gene Ontology annotations
Aspect: molecular function
Evidence codes: IBA biological aspect of ancestor

Binding to and delivering zinc ions to a target protein.

Genes annotated directly (1):
- CAALFM_C702960CA (uncharacterized protein): enables, IBA

Identifier: GO:0140827
Synonyms: zinc carrier activity
Parent terms: is a metallochaperone activity
